# PMC5762365-oncotarget-08-111866-s002.xlsx-sk Down Nor Samup-Gene Id

Organism: Homo sapiens
Source: Enrichr library Rummagene signatures
Set type: gene sets mined from supplementary tables of open-access papers
Resource: https://rummagene.com/

Labelled down (1183):
ZCCHC2, TNFRSF10C, PPP2R2A, DRAM2, TDRD7, ZBTB7A, ST13P4, KDELR3, AKT1S1, GDI1, TGFA, MDK, RNF19B, REEP3, CD276, SCPEP1, VSIR, TPBG, SLC41A2, CBFA2T2, CAMKK1, SRC, FUS, ZNF354A, ALAS1,
SLC4A2, COG6, GTPBP3, GMIP, MANEA, ELMO2, NPTN, ST6GALNAC4, SKI, TUBGCP6, LHFPL2, TRIM16L, PILRB, POR, SLC44A1, SASH1, SERTAD1, PIR, EGR1, NEO1, LMAN2, BTBD2, SERPINB9, MOAP1, GOLGA1,
PARN, SURF4, MIB2, EEF1A2, NCK2, RNF7, CBR1, GAPVD1, UPF3A, USP20, TNK2, TMEM50A, CHID1, TYRO3, FBXO30, NDUFAF6, AP3M1, BTRC, GHDC, DSTYK, SEZ6L2, CC2D1A, KIAA2013, DTX3L, PLXNB2,
YES1, PCYOX1, FAM171A1, PPT1, NECTIN2, ZDHHC8, PDXDC1, ATG9A, TMEM131L, LMAN2L, GOLGA2, SLC27A2, ZNF3, MXD4, PLEKHG5, LZTS2, BACE1, TNFRSF21, DAB2IP, MED13, TFRC, MLF1, GCC2, AP1G1, PRXL2B,
MPP3, ZBED6, CYP2U1, SAT2, LDAF1, PRICKLE3, HELZ2, ZDHHC9, MT2A, MMP15, GSN, POLR3GL, SDF2, NPC2, ALDOA, TET3, TRAF3, RALGDS, ULK1, KLHL22, SRCAP, MIER2, CEMIP2, SNX18, CTBS,
TGFB1, SYNPO, ENTREP3, STAM2, TNFRSF10A, UGP2, MRFAP1, AMFR, HTATIP2, MICU2, MAML1, NCSTN, PITPNA, PEX13, SIMC1, EIF4EBP2, FAF2, LARS2, APTX, RSRP1, FYRD1, NCLN, PRSS23, SIRT7, MORF4L1,
MIDN, CLIP2, ERAP1, PARP11, REST, SNX27, GTF2IRD1, SSU72, LPCAT4, JUNB, CBR4, RAB27B, PARP12, SEC13, FHIP2B, EPDR1, PLXNA1, SNRNP70, ACADVL, MAN1B1, SMOX, MFSD1, EPAS1, PLEKHA1, PNKD,
RIGI, WFS1, UBE4B, HIGD2A, SLC26A11, ATP6V0E1, DAB2, IL27RA, NUDT9, GRK2, SLU7, THUMPD1, VPS4B, B4GAT1, LIG4, TBC1D13, PNMA1, PPP2R5C, MOB3C, ARHGAP27, CNNM4, MKKS, EFNB1, CST3, ME1,
ETAA1, CDR2L, KIAA1549, AP1S1, ZC3H11B, SNAPC4, SEMA4F, TRIM32, NOMO2, PKD1, TSPAN9, MRTFB, KCNAB2, STAT2, NUDT14, ENC1, ACAD8, PTPRJ, AGGF1, GPC1, PHLDB1, KLHL36, IGF2, DENND4B, WASHC2C,
KLHL17, CDIPT, ARHGEF17, PSEN2, TSPAN15, MLKL, RRN3P2, SLC25A4, ITFG1, DMD, UBTD1, RRN3, LPIN3, UBE2Q1, DIP2B, CD82, SNN, DYNLT3, TGFBRAP1, FBXO3, STX3, PLD3, MAP2K2, DCTN5, PMM2,
NIPA2, MAST3, STYXL1, ADD1, CIBAR1, CNN2, MKNK2, MARK4, WASHC2A, GNPDA2, ARRDC4, TSC1, DNMT3A, CCDC51, OSBPL5, AHR, KHNYN, PSMB5, CDCP1, TRAK2, CHD7, RHBDF2, AGPAT2, TNFRSF10B, TWSG1,
PLEKHG2, ESRRA, RIPK1, ELF1, YRDC, MAN2A2, TOP3B, RCE1, SACK1G, AP1S3, ARMC10, ZC3H12A, WBP1L, LRP11, KANK1, CTSA, PARP14, LDB1, TMEM184B, STK16, UBL7, NXF1, SYNGR2, AGAP3, TSC2,
DCAF7, CLBA1, SETD7, ABTB2, PTGFRN, RILPL2, ADCY6, WDR59, PRKAB2, ZNF251, WDR37, ATP2B1, DDX46, ERI2, HEYL, NHSL3, NBEAL2, NT5C2, GPSM1, AIFM2, CDH24, SLC35C1, HSDL1, RAB3B, HBP1,
SEMA6B, FUCA1, CYSTM1, TMEM68, PHAF1, NPTXR, DLG5, TYW5, ARHGEF10L, ZNF275, MLF2, GSTP1, GDE1, ADAM9, TANC1, EHBP1, PARP9, TMEM87B, SH3RF1, MAP3K11, ST3GAL5, PPP1CA, SREK1, EPB41L1, ARPC4,
ARSB, CYB561D1, TPRG1L, LPCAT1, MESD, STK36, ASAH1, FNDC3B, ATAT1, ENTR1, MED23, ESCO1, BLVRB, TMEM179B, VPS13C, PPP1R2P1, RRBP1, TRIM38, INPP5A, NFKBIZ, IGFBP4, STXBP3, IL1R1, ATP6AP1, TMEM132A,
NDST2, SLC7A6, GLE1, TSEN54, INPP5E, FTH1, METRNL, SLC4A3, IGSF8, HIP1R, COL7A1, ENDOD1, TENM3, CES2, CITED4, BSDC1, TPCN1, TESK1, MTIF2, NAA30, FBXO44, MYO6, MAP3K1, HIPK3, NHERF1,
CASP4, IL4R, UFC1, GNPDA1, DGKD, SSR1, HIGD2B, CDC50A, SLC25A26, KEAP1, CHST3, PLEKHM1, RPS6KC1, TBX3, CNTNAP1, NOTCH1, DMXL2, ZFYVE21, MGAT4B, TAB3, COG7, ITGAV, BCAM, EIF4E2, FAM43A,
IER2, COQ10A, ARMC7, UFM1, SLC66A1, SCP2, STAU1, IL17RC, PRDX1, ZBTB4, NLRC5, KIF3B, BRWD1, ATP6V0A1, TRIB2, CD47, SLC35E2A, LIMD2, OGFR, RIOK3, UNC45A, PDXDC2P, GOLM1, RHOB, RAD50,
SYTL2, TTC13, RYBP, TNIP2, TGFBR2, SSH3, BRI3, LYSET, FHOD3, MRFAP1L1, CHPF2, TRIM16, BID, PHF1, CD46, KAZN, SLC6A6, HSPA12A, CALCOCO1, DNAL4, LAMP1, MTFR1L, SGSM3, COQ10B, HLTF,
ACO2, EMC3, SEC16A, CYB561, LARP7, FSCN1, FOXN3, TMTC3, ORMDL3, HS1BP3, OSTF1, ZNF644, B3GALT6, SLC30A1, NUDT16L1, FKBP9, CTNNB1, SIPA1, MAPK11, ZBTB24, GFPT1, EID1, NDRG3, ZNF317, CHUK,
ACAA1, CPPED1, MFAP1, PAM, ANGEL1, TLE5, HACD3, USB1, HTRA1, TMEM51, POLR2C, PLPP2, PWWP3A, ATP6V1C1, B4GALT1, ANKRD13D, SDC3, SEL1L3, CEP170B, TUBGCP4, USP19, PLBD2, BLVRA, BPGM, DHX15,
GLMP, INPPL1, NEK9, BORCS6, GNL1, GTF2H5, SLC22A5, SERINC3, GORAB, DCAF6, EID2, SEMA4B, SLC39A11, MINK1, ARL8A, CCDC57, PANX1, EPHB2, MAPK8IP3, ECH1, FZD6, SCARB2, EML4, USP40, CACNB3,
RBM5, TBC1D20, PDK2, CCNG1, ARL6IP5, ATP7A, GNS, ID3, LRIG2, TRIM8, NLK, PLOD1, EIF4G1, TATDN2, ID1, TBC1D2B, FAH, ECM1, TMEM59, YIPF3, BPNT1, PLD2, INTS8, PLXNB3, HEXA,
EFCAB14, LRP10, PRKCSH, TGOLN2, CPE, ANKRD13C, NXPE3, SIDT2, DNASE2, SLC41A1, GLB1, SLC48A1, GABARAPL1, EDEM3, VPS18, ECE1, SPACDR, AVL9, APOL2, MYRF, FURIN, FBRS, SELENOO, MALT1, PHLDA3,
TMEM127, ZC3H11A, NDUFA8, MACO1, BAK1, USP49, PRKD2, THRA, PCNX1, SGPL1, PSTPIP2, DCAF5, NECTIN1, SMPD1, CTR9, EML3, SSBP3, PHLDA2, ITM2C, GRAMD4, DCTN6, MPZL1, PTPA, DDHD2, PPP1R2,
RTKN, GALNS, UBE2Q2, ZDHHC20, SEMA4C, FECH, MLEC, CISD1, CAPN1, TYK2, MEGF8, B3GAT3, PLPP3, CYB5R1, LYPLA2, CCN2, POFUT2, KLF11, NHERF2, MGAT1, NOMO3, UXS1, BTG2, NUCB1, PLEKHO2,
ASB6, APMAP, COMT, PAN2, B4GALNT4, CMAS, FNIP2, RBAK, NISCH, ATG16L1, ABCC1, LAMB2, LIMK1, RAB40B, DUSP6, RNF217, TMEM192, NEU1, EIF4E, GSR, FCSK, SLC12A7, NKIRAS2, CALR, ST3GAL2,
KIFC2, IGSF3, LAMC2, RAB40A, SLC75A1, ARHGEF11, POLM, KANSL3, NOMO1, G3BP2, TARS3, RNF185, SKP1, RASSF7, KICS2, AFF1, CIAO3, CABIN1, ABCD1, ATP6V1E1, POMGNT1, UBE2I, CSRNP1, GALNT18, BSG,
EPS8L2, GM2A, XKR8, FGFRL1, AKAP1, DNAJC16, AP3S2, TP53INP2, PLA2G15, GCLM, AHCYL2, SH2B1, UBFD1, UTP3, IL6ST, ETFDH, TSC22D1, MTMR3, NRBP2, DIPK1A, GNA11, TIA1, TACC1, SLC26A6, PSAP,
P4HA1, HMOX2, ITM2B, XXYLT1, KIAA0930, KDM2A, CREB3, FASTKD5, GRINA, TGFBR1, RAB9A, MOB1B, FOXP4, CUL3, NOL3, SLC9B2, DCAF8, LYPLAL1, HADHB, BCORL1, MARCKSL1, CCDC88C, SH3BP1, STK38, KAT2A,
ARRB1, LTBP2, HIP1, CPD, ARF3, BCL2L1, PLEK2, PTOV1, TNS2, WDR91, PCTP, CTSL, HMGXB3, NSMF, OSBPL2, LRCH4, STING1, PAXBP1, ETFA, DBN1, NAGLU, PPM1H, WDR6, CTSV, EPHX1,
PALLD, CHST14, PPP6R3, NACC2, EMC1, DDR1, FYN, LRRC45, NFIX, SCAF8, ACO1, ZNF827, ENTPD5, TRAFD1, RNF103, ANKZF1, SRP9, SHQ1, TSKU, NGRN, KLHL21, WDR26, IQSEC1, SLC9A1, P3H4,
E4F1, PPID, LGR4, ACOX1, SLC25A13, LRFN4, UST, HDAC5, AKIRIN2, PHACTR2, MARCHF2, STEAP2, RARG, HABP4, CASP5, PIP4K2C, GALNT1, CYTH1, EVA1C, ATP6V1B2, FTL, PIGG, ABITRAM, DYRK2, P4HA2,
RGL2, CTSD, DDI2, SCYL1, TCTA, SLC12A9, CERK, NUDT19, HEATR5A, PROS1, CHP1, ACTR8, ATP6V1H, ST13P5, MORC3, GALNT6, COMMD3-BMI1, TAF1C, TPST2, ARPC5L, BRAT1, SIL1, RHOT2, TEX264, IQSEC2,
EIF5A2, LSM14A, COX16, ALS2CL, RAB40AL, NDRG1, RHBDF1, GBA2, FAM114A1, EXD2, ARHGEF40, NAGPA, B4GALT5, SHANK3, GAA, EXT2, RREB1, ARHGAP45, SDF4, ATP6V1A, ALDH3A2, PPP1R2B, ASAP3, LGALS3BP, ZFYVE27,
HEXIM1, APOL1, GPX4, ZMYND11, SHLD2, PPP1R16A, TRAF4, ST6GALNAC6, UNC119, PDLIM1, NLGN2, CALU, SUSD6, PMPCA, PPIF, PARP4, SPTY2D1, RASSF3, SYNJ2, RPUSD1, SUOX, IL13RA1, HPS4, GPI, MAGED2,
CHPF, MICALL2, CPTP, TNFRSF14, CD81, PIK3R1, KLHL9, FAM3C, ARL15, NCOA3, ZBED5, CLTA, ARCN1, SMARCA4, NR2F6, TOLLIP, CDC37, EEF2, TOR1AIP2, MTSS2, COL6A1, FAM8A1, IMPDH1, CSTB, ACAP3,
MMD, PPFIBP1, ZMIZ1, NCS1, CCNL2, RAB3IL1, LIMK2, ULK3, ZC3HAV1, DCBLD1, SLC39A6, LRP12, ACBD5, HIGD1A, FNDC3A, MAPK13, ARF4, TKT, ADAM10, TADA3, CRISPLD2, INTS6L, INTS10, WWP1, ATP6V0D1,
MARVELD1, GAB1, BAIAP2L1, KLF12, ECHS1, HNRNPH1, AMPD3, CCDC92, UAP1L1, APLP2, MRAS, GABARAPL3, RC3H1, NIPA1, TSC22D3, PLXND1, PHKA2, DGCR2, ANAPC2, PTK7, IP6K1, IDH3B, B3GNT2, HGSNAT, RBBP9,
BIN1, SCAMP2, CTDP1, AKAP8L, DMAC2, PCBD1, PBXIP1, TM2D3, SPG7, ADIPOR1, OAZ2, THBS3, PARP10, XYLT2, DUS1L, PIAS3, CTSH, EMC7, CRY2, ARFIP2, DCTD, PLPPR2, RNF44, ERGIC3, CDC42EP2,
IRF2BPL, UBR2, PIK3R3, TM9SF2, RCN1, SECTM1, MAPKAPK2, NKX3-1, RBM38, FAM120B, TMEM94, TAF2, SH3BP4, ACSF2, TSPYL4, QSOX2, HYAL2, CTIF, ZNF362, MAD2L1BP, BMI1, GNPTAB, ADGRA3, CREG1, BRD1,
BAHD1, TAPBP, GARRE1, AKIRIN1, KDELR1, ARNT2, PITX1, SAT1, RPAP1, FAM91A1, RNF11, PON2, RITA1, KIAA1671, ILRUN, RANBP2, TXNRD1, SELENOM, GRN, CPT2, NICN1, SLC8B1, RRAGD, SCARB1, LETM1,
GPR108, ASPSCR1, VDR, BMP1, MIMS2, CNOT12, ACTR5, AREL1, AFMID, EXOC8, TTC14, NFS1, PGAP6, CEBPB, GALC, MCU, SMAD3, ZNF652, OSBPL11, WHAMM, TEAD3, VGLL4, ZNF692, YIPF1, CMBL,
HMG20A, CHD4, PIP5K1C, GPRC5B, ZNF236, ITGB5, LIMS1, MAP4K2, SHFL, SLC35E2B, USP38, EGFL7, UGGT1, DHRS7, FOXO1, F2R, MRPL41, JAG1, SNTB1, PACSIN2, PLEKHB2, IGFBP2, LGALS3, LPCAT2, CSRNP2,
AKAP11, SPATA20, GLCE, CNNM3, ICAM1, FBXL19, LMBR1L, TAOK2, ZER1, YTHDF1, RCOR3, DPP8, ABHD4, TNFRSF10D, ARRDC2, PEF1, PAF1, ZMPSTE24, SS18L1, ABCD3, MT1X, PRCP, ZBTB7B, ENDOV, TBC1D16,
CACUL1, SESN1, TMEM98, PIGS, PPP2R1B, LRRC8D, CPT1A, RAB29, ERP44, LTBP3, F11R, DSG2, DDOST, SLC17A5, MAEA, SQSTM1, DNAJC10, AHDC1, SSH1, RHBDD2, LITAF, IFNGR1, GLA, EDRF1, NPDC1,
ACAA2, LYN, PLXNA3, BAMBI, SYNM, GFM1, PTGES2, ST13, WWC1, CREBZF, RAB10, MYD88, KANK2, GPR137B, GINM1, VCP, LDLRAP1, CAMK2G, RIT1, SLC25A44, CSF1, ZFAND5, TTC3, MUTYH, ZNF629,
JKAMP, REEP5, SMARCAD1, SRPRA, PARL, PLCD3, TMEM164, NFX1

Study: PMC5762365
